Relations of Homo sapiens OSBP in curated interaction databases, through Pathway Commons

OSBP interacts with ACTN4 (BioGRID) [PMID 35831314]; ALG3 (IntAct) [PMID 29547901]; ARHGAP24 (BioGRID) [PMID 36168627]; ARHGEF1 (BioGRID) [PMID 35831314]; ATP11C (BioGRID) [PMID 35271311]; B2M (IntAct/BioGRID) [PMID 30021884]; BASP1 (BioGRID) [PMID 35831314]; BCAP31 (BioGRID) [PMID 35271311]; BTN2A1 (IntAct/BioGRID) [PMID 26186194, 28514442, 33961781]; BTNL8 (IntAct/BioGRID) [PMID 26186194, 28514442, 33961781]; C3orf52 (BioGRID) [PMID 33961781]; CAND1 (BioGRID) [PMID 22863883]; CAPZB (BioGRID) [PMID 35271311]; CCDC107 (BioGRID) [PMID 33961781]; CCNF (BioGRID) [PMID 36114006]; CDH5 (IntAct/BioGRID) [PMID 28514442, 33961781]; CFTR (IntAct) [PMID 36012204]; CISD2 (BioGRID) [PMID 35271311]; COPS5 (BioGRID) [PMID 31950832]; CORO1B (BioGRID) [PMID 22863883]; CSNK2A1 (IntAct/BioGRID) [PMID 22113938]; CTNNA1 (BioGRID) [PMID 22863883]; DYNC1H1 (BioGRID) [PMID 35271311]; EGFR (BioGRID) [PMID 24797263]; EIF4B (BioGRID) [PMID 22863883].
OSBP interacts with ELAVL1 (BioGRID) [PMID 19322201]; ELOB (BioGRID) [PMID 35831314]; EP300 (BioGRID) [PMID 33742100]; ESYT1 (BioGRID) [PMID 35271311]; ESYT2 (BioGRID) [PMID 35271311]; FKBP6 (IntAct/BioGRID) [PMID 25036637, 26186194, 28514442, 33961781]; GARS1 (BioGRID) [PMID 22863883]; GFPT1 (BioGRID) [PMID 22863883]; GNAI3 (BioGRID) [PMID 26186194]; H4C1 (BioGRID) [PMID 22863883]; H4C11 (BioGRID) [PMID 22863883]; H4C12 (BioGRID) [PMID 22863883]; H4C13 (BioGRID) [PMID 22863883]; H4C14 (BioGRID) [PMID 22863883]; H4C15 (BioGRID) [PMID 22863883]; H4C16 (BioGRID) [PMID 22863883]; H4C2 (BioGRID) [PMID 22863883]; H4C3 (BioGRID) [PMID 22863883]; H4C4 (BioGRID) [PMID 22863883]; H4C5 (BioGRID) [PMID 22863883]; H4C6 (BioGRID) [PMID 22863883]; H4C8 (BioGRID) [PMID 22863883]; H4C9 (BioGRID) [PMID 22863883]; HNF4A (BIND) [PMID 14988562]; HSPA4L (BioGRID) [PMID 35831314].
OSBP interacts with IL17RA (BioGRID) [PMID 33961781]; KCNE3 (BioGRID) [PMID 33961781]; KCTD12 (BioGRID) [PMID 22863883]; KLC2 (BioGRID) [PMID 35831314]; KRT80 (BioGRID) [PMID 33961781]; LRRC46 (IntAct/BioGRID) [PMID 26186194, 28514442, 33961781]; LRRK2 (IntAct) [PMID 31046837]; LRRTM1 (IntAct/BioGRID) [PMID 28514442, 33961781]; MOSPD2 (IntAct) [PMID 29858488]; NAP1L1 (BioGRID) [PMID 22863883]; NARS1 (BioGRID) [PMID 22863883]; NPM1 (BioGRID) [PMID 22863883]; NPTX1 (BioGRID) [PMID 35271311]; NR3C1 (BioGRID) [PMID 31182584]; NTRK1 (BioGRID) [PMID 25921289]; NTRK3 (IntAct/BioGRID) [PMID 35384245]; NXF1 (BioGRID) [PMID 22658674]; OSBP2 (BioGRID) [PMID 35271311]; OTULINL (BioGRID) [PMID 31056421]; PARVA (BioGRID) [PMID 22863883]; PCDHB16 (IntAct/BioGRID) [PMID 28514442, 33961781]; PCDHB3 (BioGRID) [PMID 33961781]; PCDHGA5 (IntAct/BioGRID) [PMID 28514442, 33961781]; PCDHGC4 (BioGRID) [PMID 33961781]; PGRMC1 (BioGRID) [PMID 35271311].
OSBP interacts with PIGH (BioGRID) [PMID 33961781]; PLEKHA3 (BioGRID) [PMID 33961781, 35271311]; PLEKHA4 (BioGRID) [PMID 31091453]; PLEKHA8 (BioGRID) [PMID 35271311]; PPFIA1 (BioGRID) [PMID 26344197]; PPP1CA (BioGRID) [PMID 35831314]; PPP1CB (BioGRID) [PMID 35831314]; PPP3CA (BioGRID) [PMID 35831314]; PPP4R3A (BioGRID) [PMID 35271311]; PRKN (BioGRID) [PMID 35256949, 35509820]; PRMT3 (BioGRID) [PMID 22863883]; PSAP (BioGRID) [PMID 35831314]; PSMD10 (BioGRID) [PMID 35831314]; RABGAP1 (BioGRID) [PMID 35831314]; RAD21 (BioGRID) [PMID 22145905]; RAD50 (BioGRID) [PMID 35831314]; RARA (BioGRID) [PMID 22863883]; RBMX (BioGRID) [PMID 35831314]; RNF213 (BioGRID) [PMID 35831314]; RYBP (IntAct/BioGRID) [PMID 34316702]; SACM1L (BioGRID) [PMID 33156328, 35271311]; SAMHD1 (BioGRID) [PMID 22863883]; SCAP (BioGRID) [PMID 33156328]; SEC23A (BioGRID) [PMID 22863883]; SEC23IP (BioGRID) [PMID 35831314].
OSBP interacts with SERPINB2 (IntAct/BioGRID) [PMID 28514442, 33961781]; SF1 (BioGRID) [PMID 22863883]; SFN (BioGRID) [PMID 35831314]; SLK (BioGRID) [PMID 35831314]; SNAP25 (BioGRID) [PMID 32734583]; SP1 (IntAct) [PMID 20195357]; SPAG5 (BioGRID) [PMID 35271311]; SREBF1 (BioGRID) [PMID 33156328]; SREBF2 (BioGRID) [PMID 33156328]; SWAP70 (BioGRID) [PMID 22863883]; TBC1D17 (BioGRID) [PMID 22863883]; TIPARP (BioGRID) [PMID 35439318]; TMEM17 (IntAct/BioGRID) [PMID 26638075]; TMEM216 (IntAct/BioGRID) [PMID 26638075]; TMEM52B (BioGRID) [PMID 33961781]; TMEM63C (BioGRID) [PMID 33961781]; TMPRSS11B (BioGRID) [PMID 34709727]; TMPRSS4 (BioGRID) [PMID 34709727]; TP53 (BioGRID) [PMID 32807901]; TRIM33 (BioGRID) [PMID 35831314]; TRIM67 (BioGRID) [PMID 36215168]; TTC1 (BioGRID) [PMID 22863883]; UCHL5 (BioGRID) [PMID 35831314]; USP11 (BioGRID) [PMID 22863883]; USP7 (BioGRID) [PMID 35831314].
OSBP interacts with VAPA (IntAct/BioGRID/HPRD) [PMID 12023275, 25681634, 26264872, 26496610, 28514442, 29997244 and 3 more]; VAPB (IntAct/BioGRID) [PMID 24885147, 26186194, 28514442, 33961781, 35271311]; VIRMA (BioGRID) [PMID 29507755]; WDR44 (BioGRID) [PMID 35831314]; WDR77 (BioGRID) [PMID 28977470]; XPO7 (BioGRID) [PMID 22863883]; YWHAB (BioGRID) [PMID 35831314]; ZNRF4 (IntAct/BioGRID) [PMID 28514442, 33961781]; ZRANB1 (BioGRID) [PMID 35944360]; ZRANB2 (BioGRID) [PMID 22863883].
OSBP is in a complex with RAB11A (CORUM) [PMID 29514919]; RELCH (CORUM) [PMID 29514919]; VAPA (IntAct) [PMID 12023275, 14681455, 24209621].